2q37 deletion syndrome
Homo sapiens, Enrichr library Rare Diseases AutoRIF Gene Lists

Set type: genes associated with a disease
Resource: https://amp.pharm.mssm.edu/geneshot/

Genes (36):
- GPCPD1 (glycerophosphocholine phosphodiesterase 1)
- EYA1 (EYA transcriptional coactivator and phosphatase 1)
- PHEX (phosphate regulating endopeptidase X-linked)
- ARHGEF1 (Rho guanine nucleotide exchange factor 1)
- PDCD1 (programmed cell death 1)
- PTCH1 (patched 1)
- FARP2 (FERM, ARH/RhoGEF and pleckstrin domain protein 2)
- PRLH (prolactin releasing hormone)
- ATG4B (autophagy related 4B cysteine peptidase)
- DVL1 (dishevelled segment polarity protein 1)
- KIF1A (kinesin family member 1A)
- MSC (musculin)
- D2HGDH (D-2-hydroxyglutarate dehydrogenase)
- WT1 (WT1 transcription factor)
- MOS (MOS proto-oncogene, serine/threonine kinase)
- RHO (rhodopsin)
- STK25 (serine/threonine kinase 25)
- CNP (2',3'-cyclic nucleotide 3' phosphodiesterase)
- GPC1 (glypican 1)
- DIS3L2 (DIS3 like 3'-5' exoribonuclease 2)
- BCR (BCR activator of RhoGEF and GTPase)
- PER2 (period circadian regulator 2)
- HDLBP (high density lipoprotein binding protein)
- CARS1 (cysteinyl-tRNA synthetase 1)
- ARPIN (actin related protein 2/3 complex inhibitor)
- RET (ret proto-oncogene)
- PASK (PAS domain containing serine/threonine kinase)
- SEPTIN2 (septin 2)
- TWIST2 (twist family bHLH transcription factor 2)
- COL6A3 (collagen type VI alpha 3 chain)
- NPPC (natriuretic peptide C)
- THAP4 (THAP domain containing 4)
- PTH (parathyroid hormone)
- PPP1R7 (protein phosphatase 1 regulatory subunit 7)
- HDAC4 (histone deacetylase 4)
- CAPN10 (calpain 10)
